Structure: photoreceptor cell R5 stalk
Species: Drosophila melanogaster
Database: Alliance of Genome Resources curated wild-type expression
Description: Any eye photoreceptor cell stalk (FBbt:00005883) that is part of some photoreceptor cell R5 (FBbt:00004221).
Identifier: FBbt:00005888
Parent terms: is a eye photoreceptor cell stalk; part of photoreceptor cell R5

Genes expressed here (1):
- crb (crumbs): (adult stage, immunohistochemistry) PMID:14724125
